# brain capillary endothelial cell line

Organism: Sus scrofa
Source: TISSUES (Jensen lab), knowledge channel; confidence from 1 to 5
Aspect: BrendaTissueOBO

Genes annotated directly (1):
- GGT1 (gamma-glutamyltransferase 1): confidence 4, UniProtKB-RC

Identifier: BTO:0003352
Parent terms: is a brain endothelium cell line
